Organism: Nakaseomyces glabratus CBS 138
Source: Gene Ontology annotations
Aspect: cellular component
Evidence codes: IEA electronic annotation

Genes annotated directly (2):
- CAGL0B02035g: located in, IEA
- CAGL0L08338g: located in, IEA

GO term: formin-nucleated actin cable
An actin filament bundle that consists of short filaments organized into bundles of uniform polarity, and is nucleated by formins. In fungal cells, myosin motors transport cargo along actin cables toward sites of polarized cell growth; actin cables may play a similar role in pollen tube growth.
Identifier: GO:0070648
Parent terms: is a parallel actin filament bundle
